# IGR-37

Organism: Homo sapiens
Source: Harmonizome dataset COSMIC Cell Line Gene Mutation Profiles
Set type: cell line
Association: gene-cell line associations by mutation of gene in cell line
Measurement: gene mutation by data aggregation

Genes (521):
A2M ABCA13 ABCB11 ABCB9 ACADVL ACSM2A ACTN2 ADAM18 ADAM28 ADAMTS18 ADAMTS6 ADARB2 ADCY1 ADCY7 ADGRG6 ADGRL2 ADGRV1 AFF1 AHNAK AKAP9 ALPK3 ANAPC4 ANGPTL5 ANK1 ANKDD1A
ANKIB1 ANKRD30A ANKRD62 AOX1 APBA1 APC2 APOBEC1 ARFGAP3 ARID1A ASB10 ASB15 ATP1B3 ATP2B2 ATP2B4 ATP7B ATP8A1 AURKB AXDND1 AXIN1 BCKDHA BCL2L15 BLTP2 BMPR2 BRAF BRD10
BRINP3 BSN BTBD8 C6 CACNA1A CACNA1I CACNG7 CAD CADPS CALCR CAMSAP3 CAPN8 CARMIL2 CBLC CCDC112 CCDC158 CCDC68 CCNE1 CCT7 CD163 CD22 CD5 CDH12 CDH22 CDH23
CDX4 CECR2 CEP170B CHAT CHKB CHRM3 CIB2 CILP CLEC16A CLEC4F CLIC2 CMKLR1 CNTN3 CNTNAP3B COBL COL15A1 COL3A1 COL4A2 COL6A5 COX4I2 CPAMD8 CPXM1 CRACR2A CRB1 CREB3
CRTAM CSMD1 CSMD2 CSMD3 CX3CR1 CXCL11 CYLC1 CYP4B1 CYP4V2 CYTH4 DACT3 DAW1 DCC DCHS2 DCST1 DDI2 DDN DDX39B DDX5 DEFB113 DEPDC5 DET1 DGKI DIAPH1 DIP2C
DIS3 DISP3 DLG2 DLGAP2 DMD DNAH1 DNAH10 DNAH11 DNAH3 DNAH5 DNAH6 DNAI3 DNER DOCK3 DPY19L4 DRC7 DRD2 DRG2 DRGX DSCAM DSE DST DUSP11 EAPP EEPD1
EIF2AK1 ELAPOR2 ELP1 EMILIN1 EML6 EPAS1 EPB41L1 ERC1 ERC2 ERO1B EXOC3 F13B F5 FAM117B FAM193A FAM9C FANCD2 FANCI FBRS FCGBP FGF10 FH FHOD1 FLRT2 FLT1
FMO4 FOXP4 FRMD3 FSTL5 FYCO1 GABPB1 GALNT15 GALNT2 GALNTL6 GBP1 GEM GLCCI1 GLIS3 GNE GOLGA8A GPN3 GPR137B GPR87 GRK6 GRXCR1 GSR GUCY1A2 GUCY1B1 H2AC20 H6PD
HERC2 HHIP HMGXB3 HNRNPCL1 HS3ST2 HSD17B4 HTT HYDIN IGF1 IGF2BP3 IGFL1 IL20RA IL23R IL5 ING3 INPP4A INPP5B IRF1 IRF6 IRGQ ISG20L2 ITCH ITGA11 ITK ITPRID1
JCAD JDP2 KBTBD13 KCNG2 KCNJ4 KCNK1 KCNK10 KIAA1671 KIAA1755 KIR2DL3 KLF12 KLHL13 KLK15 KRT3 KRTAP13-2 LAMC3 LARS2 LGI3 LIG4 LILRA1 LIN7A LRIG2 LRP1B LRP3 LTK
MAOB MAPK13 MARS2 MAST1 MAST4 MATN2 MAVS MCOLN2 MED19 MEIS2 MEN1 MFN1 MFN2 MFSD12 MLH3 MLLT1 MLST8 MLXIPL MMP16 MORC1 MPPED2 MROH2A MROH2B MRPL33 MSRB1
MTOR MTSS1 MUC12 MUC16 MUC3A MUC3B MUC4 MUSK MYH15 MYH3 MYH7 MYLK MYO7B MYO9A MYO9B NACA NAMPT NAV1 NBAS NBPF10 NCAN NEURL4 NFATC2 NIPAL1 NISCH
NLRP3 NRG1 NRXN1 NTSR1 OBSCN ODF2 OR10AG1 OR14A2 OR14C36 OR2B3 OR2J2 OR2L3 OR2L8 OR2T1 OR4A16 OR4C13 OR4C15 OR4S1 OR51G2 OR5D18 OR5H14 OR5H15 OR5W2 OR6N1 OR6X1
OR7A10 OR7E24 OR8H2 OR9Q1 ORM1 OSBPL11 OXTR P2RY10 PADI3 PAK5 PAPOLG PAPPA2 PAX7 PCDH18 PCDHB4 PCDHB5 PCDHGA3 PCDHGB4 PCK1 PCLO PCNX2 PDE1A PDE1C PDE4A PDE4B
PGM2 PHACTR1 PHF7 PHLDB2 PHTF2 PIGQ PIK3C2G PITPNM2 PLA1A PLB1 PLCB4 PLCH1 PLG PLPBP POGLUT2 POU6F2 PPFIBP2 PPP2R2B PPP3CB PPP6R1 PRB2 PRICKLE2 PRKG1 PRMT7 PRODH2
PRSS38 PSG11 PTCH2 PTGFRN PTPRD PTPRS PTX3 R3HDM2 RABEPK RANBP17 RAPGEF6 RBBP6 RBKS RETREG1 RFPL1 RFPL4B RGL3 RGPD3 RGS3 RIC1 RILP RSRC1 SAP18 SCG2 SEC16A
SECISBP2 SENP7 SERPINI2 SGO1 SH3BGRL2 SHC3 SI SIGLEC12 SIN3B SLAMF7 SLC10A2 SLC12A8 SLC2A3 SLC35F3 SLC37A3 SLC45A2 SLC4A10 SLC5A10 SLCO1C1 SMAD9 SNED1 SNRNP200 SNX19 SNX29 SRRM2
SRSF4 ST18 STARD9 STXBP4 STXBP5L SULT1A1 SULT1C2 SV2B TAFA1 TARBP1 TAS2R31 TASOR TBC1D31 TBC1D5 TBC1D8 TBC1D9 TCOF1 TCTN2 TDRD12 TDRD5 TECTA TENM4 TGFB2 THBS3 THSD7A
THSD7B TIE1 TMOD3 TMPRSS15 TMPRSS9 TNFSF15 TNR TNS4 TNXB TP53 TPK1 TPM1 TPTE TRIM29 TRIM50 TRIM51 TRIOBP TRNT1 TRPC5 TRPM6 TTBK2 TTLL7 TTN TUBGCP6 TXLNA
UBE3C UCP2 UGT1A3 UGT2B28 UGT2B4 ULBP3 UMODL1 UNC5D USP26 UST VASH2 VPS13D VPS25 VRK3 WDR64 WDR87 WEE2 WHAMM XDH XIRP2 XKR6 ZBBX ZBTB45 ZIM3 ZKSCAN7
ZMYM6 ZNF17 ZNF252P ZNF326 ZNF383 ZNF442 ZNF462 ZNF547 ZNF556 ZNF570 ZNF606 ZNF69 ZNF70 ZNF812P ZNF816 ZP1 ZP2 ZRANB3 ZSCAN29 ZSWIM3 ZYX
